GO term: cAMP biosynthetic process
Species: Homo sapiens
Database: Gene Ontology annotations
Description: The chemical reactions and pathways resulting in the formation of the nucleotide cAMP (cyclic AMP, adenosine 3',5'-cyclophosphate).
Identifier: GO:0006171
Synonyms: 3',5' cAMP biosynthesis; 3',5' cAMP biosynthetic process; 3',5'-cAMP biosynthesis; 3',5'-cAMP biosynthetic process; adenosine 3',5'-cyclophosphate biosynthesis; adenosine 3',5'-cyclophosphate biosynthetic process
Parent terms: is a purine ribonucleotide biosynthetic process; is a cyclic nucleotide biosynthetic process; is a cAMP metabolic process
Aspect: biological process
Evidence codes: IBA biological aspect of ancestor; IDA direct assay; IEA electronic annotation; IMP mutant phenotype; ISS sequence or structural similarity; NAS non-traceable author statement

Genes annotated directly (9):
- ADCY7 (adenylate cyclase 7): involved in, IDA PMID:11113152; IDA PMID:17760784; IEA; IBA
- ADCY9 (adenylate cyclase 9): involved in, IDA PMID:10987815; IDA PMID:9628827; IBA; IEA
- ADCY5 (adenylate cyclase 5): involved in, IDA PMID:15385642; IDA PMID:24700542; IMP PMID:24740569; IEA; 1 more
- ADCY6 (adenylate cyclase 6): involved in, IDA PMID:17916776; IDA PMID:18403039; IEA; IBA
- ADCY10 (adenylate cyclase 10): involved in, IDA PMID:12609998; IDA PMID:15659711; NAS PMID:9874775; IEA
- NTSR1 (neurotensin receptor 1): involved in, IEA
- ADCY8 (adenylate cyclase 8): involved in, IEA; IBA
- ADCYAP1R1 (ADCYAP receptor type I): involved in, IEA
- CARTPT (CART prepropeptide): involved in, IEA

Genes annotated directly: involved in, IEA; ISS; IBA (4):
ADCY1, ADCY2, ADCY4, ADCY3
